Gene class: Melanin biosynthesis
Species: Homo sapiens
Database: Human Protein Atlas

Genes (8):
CTNS, DCT, DDT, MFSD12, PMEL, SLC45A2, TYR, TYRP1
